# hypomyelinating leukodystrophy 21

Organism: Homo sapiens
Source: Rat Genome Database disease ontology annotations
Evidence codes: IAGP association of genotype and phenotype

A hypomyelinating leukodystrophy characterized by global developmental delay apparent from infancy with loss of motor, speech, and cognitive milestones in the first decades of life that has material basis in homozygous mutation in the POLR3K gene on chromosome 16p13.

Genes annotated directly (1):
- POLR3K (RNA polymerase III subunit K): IAGP from ClinVar; IAGP from OMIM; IAGP from ClinVar PMID:25741868

Identifier: DOID:0070407
Synonyms: HLD21
Parent terms: is a autosomal recessive disease; is a hypomyelinating leukodystrophy
